Organism: Canis lupus familiaris
Source: Gene Ontology annotations
Aspect: biological process
Evidence codes: IEA electronic annotation

Genes annotated directly (3):
- CADM1 (cell adhesion molecule 1): involved in, IEA
- DVL1 (dishevelled segment polarity protein 1): involved in, IEA
- PTPRD (protein tyrosine phosphatase receptor type D): involved in, IEA

Further genes annotated to more specific terms (6):
- A0A8I3PXP0
- BSN (bassoon presynaptic cytomatrix protein)
- LRP4 (LDL receptor related protein 4)
- NLGN1 (neuroligin 1)
- NLGN2 (neuroligin 2)
- PCLO (piccolo presynaptic cytomatrix protein)

GO term: presynapse assembly
The aggregation, arrangement and bonding together of a set of components to form a presynapse.
Identifier: GO:0099054
Synonyms: presynapse biogenesis; presynaptic terminal assembly
Parent terms: is a cellular component assembly; is a presynapse organization; part of synapse assembly
Child terms with annotated genes: presynaptic membrane assembly (3); presynaptic active zone assembly (3)
